GO term: regulation of ATP biosynthetic process
Species: Mus musculus
Database: Gene Ontology annotations
Description: Any process that modulates the frequency, rate or extent of ATP biosynthetic process.
Identifier: GO:2001169
Synonyms: regulation of ATP anabolism; regulation of ATP biosynthesis; regulation of ATP formation; regulation of ATP synthesis
Parent terms: is a regulation of purine nucleotide biosynthetic process; is a regulation of ATP metabolic process
Regulates: regulates ATP biosynthetic process
Child terms with annotated genes: regulation of mitochondrial ATP synthesis coupled proton transport (4); negative regulation of ATP biosynthetic process (4); positive regulation of ATP biosynthetic process (17)
Aspect: biological process
Evidence codes: IEA electronic annotation; IMP mutant phenotype

Genes annotated directly (2):
- Pid1 (phosphotyrosine interaction domain containing 1): involved in, IEA
- Sphk2 (sphingosine kinase 2): involved in, IMP PMID:25637806

Further genes annotated to more specific terms (22):
Il4, Ndufc2, Tafazzin, Tmsb4x, Antkmt, Parp1, Entpd1, Stat3, Myc, Map2k1, Dnajc30, Eno1, Trem2, Adcy10, Slc25a12, Prkn, Atpsckmt, Hnf1a, Bcl2l1, Atp5if1, Ppara, Vcp
